Organism: Homo sapiens
Source: Enrichr library Jensen TISSUES
Set type: genes or proteins expressed in a tissue or cell type
Resource: http://tissues.jensenlab.org/

Genes (13):
NTN1, FGF5, OPRL1, ADCY8, HTR2A, ANK3, CHRNB3, PNMA3, ANK2, PTPRZ1, NRG1, PNMA2, FGF1

Gene list: Brain_stem
